Organism: Macaca mulatta
Source: Gene Ontology annotations
Aspect: molecular function
Evidence codes: IBA biological aspect of ancestor; IEA electronic annotation

Genes annotated directly (3):
- CTHRC1 (collagen triple helix repeat containing 1): enables, IBA
- PTGS1: enables, IEA; IBA
- PTGS2: enables, IBA; IEA

GO term: prostaglandin-endoperoxide synthase activity
Catalysis of the reaction: (5Z,8Z,11Z,14Z)-eicosatetraenoate + AH2 + 2 O2 = A + H2O + prostaglandin H2.
Identifier: GO:0004666
Parent terms: is a oxidoreductase activity, acting on paired donors, with incorporation or reduction of molecular oxygen
